Organism: Danio rerio
Source: Alliance of Genome Resources disease annotations
Evidence codes: IEA electronic annotation

Associated genes (1):
- apc2 (APC regulator of WNT signaling pathway 2): implicated via orthology, IEA based on APC2 (Hsa)

Disease: complex cortical dysplasia with other brain malformations 10
A complex cortical dysplasia with other brain malformations characterized by severely impaired global development associated with abnormalities on brain imaging, including lissencephaly, cortical dysplasia, subcortical heterotopia, and paucity of white matter that has material basis in homozygous or compound heterozygous mutation in the APC2 gene on chromosome 19p13.
Identifier: DOID:0061143
Synonyms: CDCBM10
Parent terms: is a autosomal recessive disease; is a complex cortical dysplasia with other brain malformations
